RAB8A (Homo sapiens): relations recorded in MSigDB transcription factor motif sets

RAB8A has its expression controlled by ELK1; MEIS1; SP1.